GO term: iron ion transmembrane transporter activity
Species: Xenopus tropicalis
Database: Gene Ontology annotations
Description: Enables the transfer of iron (Fe) ions from one side of a membrane to the other.
Identifier: GO:0005381
Synonyms: iron cation channel activity; iron channel activity; iron transporter activity; transmembrane iron ion permease activity; transmembrane iron permease activity
Parent terms: is a transition metal ion transmembrane transporter activity
Child terms with annotated genes: ferrous iron transmembrane transporter activity (3)
Aspect: molecular function
Evidence codes: IBA biological aspect of ancestor; IEA electronic annotation; ISS sequence or structural similarity

Genes annotated directly (7):
- LOC100486462 (solute carrier family 40 member 1): enables, IEA
- LOC100492409 (solute carrier family 40 member 1): enables, IEA; IBA
- slc11a1 (solute carrier family 11 member 1): enables, IBA
- slc25a28 (solute carrier family 25 member 28): enables, IEA
- slc25a37 (solute carrier family 25 (mitochondrial iron transporter), member 37): enables, IEA
- slc39a14 (solute carrier family 39 (zinc transporter), member 14): enables, ISS
- slc40a1 (solute carrier family 40 (iron-regulated transporter), member 1): enables, IEA; IBA

Further genes annotated to more specific terms (1):
slc11a2
